Organism: Mus musculus
Source: Mouse Genome Informatics, Mammalian Phenotype annotations of single-gene genotypes

Genes whose perturbation gives this phenotype (4):
- Slc5a1 (solute carrier family 5 (sodium/glucose cotransporter), member 1): Slc5a1<tm1.1Koep>/Slc5a1<tm1.1Koep> PMID:22124465
- Hnf1a (HNF1 homeobox A): Hnf1a<tm1Mya>/Hnf1a<tm1Mya> PMID:8598044; Hnf1a<tm2Mya>/Hnf1a<tm2Mya> PMID:8598044
- Slc5a2 (solute carrier family 5 (sodium/glucose cotransporter), member 2): Slc5a2<tm1Lex>/Slc5a2<tm1Lex> PMID:20616166
- Phex (phosphate regulating endopeptidase homolog, X-linked): Phex<Hyp>/Y PMID:3460077

Phenotype: abnormal renal glucose reabsorption
any anomaly in the process in which glucose is taken up from the collecting ducts and proximal and distal loops of the nephron
Identifier: MP:0011447
Synonyms: abnormal nephron glucose absorption; abnormal renal glucose absorption
Parent terms: is a abnormal glucose homeostasis; is a abnormal renal reabsorption
